Organism: Homo sapiens
Source: miEAA, GO Annotations indirect mature (part 1 of 2)

microRNAs (2000):
hsa-miR-4506, hsa-miR-4324, hsa-miR-370-5p, hsa-miR-6877-3p, hsa-miR-4668-3p, hsa-miR-493-5p, hsa-miR-3151-3p, hsa-miR-4327, hsa-miR-6134, hsa-miR-6845-5p, hsa-miR-3170, hsa-miR-6771-5p, hsa-miR-758-5p, hsa-miR-4724-3p, hsa-miR-4682, hsa-miR-583, hsa-miR-345-3p, hsa-miR-505-5p, hsa-miR-4789-5p, hsa-miR-4516, hsa-miR-4432, hsa-miR-6808-3p, hsa-miR-4494, hsa-miR-509-5p, hsa-miR-5699-3p,
hsa-miR-1250-3p, hsa-miR-374a-5p, hsa-miR-193b-5p, hsa-miR-99a-5p, hsa-miR-567, hsa-miR-3169, hsa-miR-1972, hsa-miR-5009-3p, hsa-miR-4657, hsa-miR-873-5p, hsa-miR-4750-5p, hsa-miR-1243, hsa-miR-657, hsa-miR-6750-3p, hsa-miR-425-5p, hsa-miR-4700-3p, hsa-miR-6749-3p, hsa-miR-500a-3p, hsa-miR-4795-3p, hsa-miR-98-3p, hsa-miR-744-3p, hsa-miR-20a-3p, hsa-miR-6833-3p, hsa-miR-1244, hsa-miR-544b,
hsa-miR-6892-5p, hsa-miR-7851-3p, hsa-miR-133b, hsa-miR-372-5p, hsa-miR-6818-5p, hsa-miR-328-5p, hsa-miR-28-3p, hsa-miR-7154-3p, hsa-miR-150-5p, hsa-miR-4421, hsa-miR-3611, hsa-miR-6729-5p, hsa-miR-676-3p, hsa-miR-3973, hsa-miR-323a-5p, hsa-miR-3126-3p, hsa-miR-3942-5p, hsa-miR-873-3p, hsa-miR-630, hsa-miR-4272, hsa-miR-448, hsa-miR-4670-3p, hsa-miR-3139, hsa-miR-3180-3p, hsa-miR-20a-5p,
hsa-miR-670-5p, hsa-miR-130b-3p, hsa-miR-6127, hsa-miR-146a-5p, hsa-miR-8067, hsa-miR-6862-3p, hsa-miR-214-5p, hsa-miR-4680-3p, hsa-miR-106b-5p, hsa-miR-23b-5p, hsa-miR-4525, hsa-miR-7158-5p, hsa-miR-4728-3p, hsa-miR-3130-3p, hsa-miR-548e-5p, hsa-miR-4522, hsa-miR-6740-3p, hsa-miR-4634, hsa-miR-1301-3p, hsa-miR-4720-3p, hsa-miR-7157-3p, hsa-miR-591, hsa-miR-203b-3p, hsa-miR-500a-5p, hsa-miR-7515,
hsa-miR-4510, hsa-miR-5787, hsa-miR-512-3p, hsa-miR-4699-3p, hsa-miR-149-3p, hsa-miR-6764-3p, hsa-miR-3065-5p, hsa-miR-4782-3p, hsa-miR-211-3p, hsa-miR-516a-5p, hsa-miR-578, hsa-let-7g-5p, hsa-miR-6810-3p, hsa-miR-28-5p, hsa-miR-6889-3p, hsa-miR-217-5p, hsa-miR-6510-5p, hsa-miR-636, hsa-miR-4460, hsa-miR-3173-3p, hsa-miR-548a-5p, hsa-miR-2276-5p, hsa-miR-374c-3p, hsa-miR-4786-5p, hsa-miR-361-5p,
hsa-miR-8054, hsa-miR-548ae-5p, hsa-miR-4665-5p, hsa-miR-4659b-3p, hsa-miR-1299, hsa-miR-4799-5p, hsa-miR-429, hsa-miR-761, hsa-miR-767-3p, hsa-miR-4483, hsa-miR-4652-3p, hsa-miR-212-3p, hsa-miR-203a-3p, hsa-miR-8082, hsa-miR-137-3p, hsa-miR-548ax, hsa-miR-548ah-3p, hsa-miR-6728-5p, hsa-miR-5010-5p, hsa-miR-520g-3p, hsa-miR-545-5p, hsa-miR-6881-3p, hsa-miR-6745, hsa-miR-4774-3p, hsa-miR-8074,
hsa-miR-3658, hsa-miR-376a-2-5p, hsa-miR-6858-3p, hsa-miR-570-5p, hsa-miR-5584-3p, hsa-miR-4330, hsa-miR-7150, hsa-miR-1285-3p, hsa-miR-7853-5p, hsa-miR-6086, hsa-miR-339-5p, hsa-miR-4650-3p, hsa-miR-345-5p, hsa-miR-29a-5p, hsa-miR-5197-3p, hsa-miR-548ar-3p, hsa-miR-449c-5p, hsa-miR-6789-3p, hsa-miR-6886-5p, hsa-miR-372-3p, hsa-miR-326, hsa-miR-6777-5p, hsa-miR-4267, hsa-miR-655-5p, hsa-miR-6726-5p,
hsa-miR-574-3p, hsa-miR-7159-5p, hsa-miR-192-5p, hsa-miR-6801-3p, hsa-miR-5589-3p, hsa-miR-183-5p, hsa-miR-198, hsa-miR-665, hsa-miR-6810-5p, hsa-miR-296-5p, hsa-miR-541-3p, hsa-miR-100-5p, hsa-miR-5580-3p, hsa-miR-3689b-3p, hsa-miR-656-5p, hsa-miR-1915-3p, hsa-miR-519e-5p, hsa-miR-1908-5p, hsa-miR-548ar-5p, hsa-miR-637, hsa-miR-2355-3p, hsa-miR-3127-3p, hsa-miR-1228-5p, hsa-miR-412-3p, hsa-miR-4645-3p,
hsa-miR-4690-5p, hsa-miR-4453, hsa-miR-146b-5p, hsa-miR-4255, hsa-miR-10b-5p, hsa-miR-548c-5p, hsa-miR-371a-5p, hsa-miR-4656, hsa-miR-4638-5p, hsa-miR-548a-3p, hsa-miR-520f-5p, hsa-miR-1262, hsa-miR-6509-3p, hsa-miR-424-5p, hsa-miR-6085, hsa-miR-3681-3p, hsa-miR-1207-3p, hsa-miR-1296-3p, hsa-miR-1288-3p, hsa-miR-510-5p, hsa-miR-561-5p, hsa-miR-3157-5p, hsa-miR-4473, hsa-miR-3912-5p, hsa-miR-6853-3p,
hsa-miR-500b-5p, hsa-miR-143-5p, hsa-miR-3913-5p, hsa-miR-21-5p, hsa-miR-4679, hsa-miR-499b-5p, hsa-miR-3976, hsa-miR-6760-5p, hsa-miR-548az-5p, hsa-miR-301b-3p, hsa-miR-4795-5p, hsa-miR-6836-3p, hsa-miR-6813-5p, hsa-miR-6866-5p, hsa-miR-4779, hsa-miR-7850-5p, hsa-miR-4306, hsa-miR-4536-5p, hsa-miR-6884-5p, hsa-miR-330-5p, hsa-miR-6804-5p, hsa-miR-33a-5p, hsa-miR-548p, hsa-miR-3934-5p, hsa-miR-369-3p,
hsa-miR-7856-5p, hsa-miR-548ba, hsa-miR-633, hsa-miR-17-3p, hsa-miR-548ay-5p, hsa-miR-7110-5p, hsa-miR-887-5p, hsa-miR-6883-3p, hsa-miR-6872-3p, hsa-miR-6077, hsa-miR-5007-3p, hsa-miR-4477a, hsa-miR-199b-5p, hsa-miR-6803-5p, hsa-miR-3151-5p, hsa-miR-2682-5p, hsa-miR-5196-5p, hsa-miR-543, hsa-miR-4763-3p, hsa-miR-584-3p, hsa-miR-6823-3p, hsa-miR-4530, hsa-miR-585-3p, hsa-miR-7156-3p, hsa-miR-891b,
hsa-miR-3117-3p, hsa-miR-193a-3p, hsa-miR-1227-3p, hsa-miR-4691-3p, hsa-miR-374b-5p, hsa-miR-3158-5p, hsa-miR-302f, hsa-miR-5582-3p, hsa-miR-5190, hsa-miR-206, hsa-miR-548y, hsa-miR-1200, hsa-miR-5695, hsa-miR-6807-5p, hsa-miR-518f-3p, hsa-miR-378a-5p, hsa-miR-365a-3p, hsa-miR-548n, hsa-miR-573, hsa-miR-6758-3p, hsa-miR-1206, hsa-let-7d-5p, hsa-miR-6796-3p, hsa-miR-1976, hsa-miR-4422,
hsa-miR-4676-3p, hsa-miR-4524a-3p, hsa-miR-25-3p, hsa-miR-4482-3p, hsa-miR-3192-5p, hsa-miR-6753-5p, hsa-miR-4776-5p, hsa-miR-3167, hsa-miR-3120-3p, hsa-miR-6715b-3p, hsa-miR-4801, hsa-miR-548ap-3p, hsa-miR-197-5p, hsa-miR-34b-5p, hsa-miR-6812-3p, hsa-miR-6728-3p, hsa-miR-4302, hsa-miR-6514-3p, hsa-miR-3681-5p, hsa-miR-6781-3p, hsa-miR-6502-3p, hsa-miR-7160-3p, hsa-miR-3937, hsa-miR-4465, hsa-miR-190b-5p,
hsa-miR-299-5p, hsa-miR-4279, hsa-miR-4775, hsa-miR-1185-2-3p, hsa-miR-1266-3p, hsa-miR-3190-5p, hsa-miR-6812-5p, hsa-miR-516b-5p, hsa-miR-6787-3p, hsa-miR-503-5p, hsa-miR-4251, hsa-miR-4424, hsa-miR-4326, hsa-miR-6800-5p, hsa-miR-3613-5p, hsa-miR-6889-5p, hsa-miR-205-5p, hsa-miR-2115-5p, hsa-miR-3941, hsa-miR-6072, hsa-miR-450a-1-3p, hsa-miR-4755-3p, hsa-miR-4661-5p, hsa-miR-6741-3p, hsa-miR-519b-3p,
hsa-miR-4686, hsa-miR-5583-3p, hsa-miR-3922-3p, hsa-miR-664a-5p, hsa-miR-5001-5p, hsa-miR-4318, hsa-miR-4520-2-3p, hsa-miR-4278, hsa-miR-5587-5p, hsa-miR-7153-5p, hsa-miR-548am-3p, hsa-miR-3914, hsa-miR-6870-5p, hsa-miR-1255a, hsa-miR-4716-5p, hsa-miR-4426, hsa-miR-204-5p, hsa-miR-6829-3p, hsa-miR-143-3p, hsa-miR-802, hsa-miR-6856-5p, hsa-miR-764, hsa-miR-590-5p, hsa-miR-155-5p, hsa-miR-4316,
hsa-miR-145-3p, hsa-miR-3943, hsa-miR-575, hsa-miR-4771, hsa-miR-152-5p, hsa-miR-4781-3p, hsa-miR-483-5p, hsa-miR-6823-5p, hsa-miR-34a-5p, hsa-miR-4769-5p, hsa-miR-3915, hsa-miR-6124, hsa-miR-6512-3p, hsa-miR-519d-5p, hsa-miR-6737-5p, hsa-miR-3685, hsa-miR-216a-3p, hsa-miR-939-5p, hsa-miR-6845-3p, hsa-miR-4764-3p, hsa-miR-218-2-3p, hsa-miR-6133, hsa-miR-101-5p, hsa-miR-4485-5p, hsa-miR-6818-3p,
hsa-miR-219a-2-3p, hsa-miR-3929, hsa-miR-155-3p, hsa-miR-6500-3p, hsa-miR-4735-3p, hsa-miR-4445-5p, hsa-miR-6506-5p, hsa-miR-3064-5p, hsa-miR-1911-5p, hsa-miR-670-3p, hsa-miR-502-5p, hsa-miR-6801-5p, hsa-miR-6744-3p, hsa-miR-1287-3p, hsa-miR-631, hsa-miR-3619-3p, hsa-miR-668-5p, hsa-miR-6819-3p, hsa-miR-140-5p, hsa-miR-1278, hsa-miR-4681, hsa-miR-769-5p, hsa-miR-92a-3p, hsa-miR-373-5p, hsa-miR-662,
hsa-miR-4728-5p, hsa-miR-4526, hsa-miR-4693-3p, hsa-miR-6847-5p, hsa-miR-935, hsa-miR-5704, hsa-miR-4652-5p, hsa-miR-1293, hsa-miR-1303, hsa-miR-320e, hsa-miR-769-3p, hsa-miR-106a-5p, hsa-miR-148a-5p, hsa-miR-615-3p, hsa-miR-3620-3p, hsa-miR-338-3p, hsa-miR-6809-3p, hsa-miR-1267, hsa-miR-579-3p, hsa-miR-1292-3p, hsa-miR-6847-3p, hsa-miR-181a-5p, hsa-miR-4658, hsa-miR-548ab, hsa-miR-4744,
hsa-miR-4488, hsa-miR-512-5p, hsa-miR-3148, hsa-miR-659-3p, hsa-miR-130a-5p, hsa-miR-6806-5p, hsa-miR-454-3p, hsa-miR-548b-5p, hsa-miR-605-5p, hsa-miR-25-5p, hsa-miR-199a-5p, hsa-miR-4262, hsa-miR-3675-3p, hsa-miR-2278, hsa-miR-185-3p, hsa-miR-6727-3p, hsa-miR-3150b-3p, hsa-miR-4325, hsa-miR-520b-3p, hsa-miR-203a-5p, hsa-miR-548aw, hsa-miR-3619-5p, hsa-miR-548ap-5p, hsa-miR-6748-3p, hsa-miR-548j-3p,
hsa-miR-6832-5p, hsa-miR-1324, hsa-miR-32-5p, hsa-miR-4800-5p, hsa-miR-371a-3p, hsa-miR-548aq-3p, hsa-miR-6825-5p, hsa-miR-1587, hsa-miR-548z, hsa-miR-5003-5p, hsa-miR-888-5p, hsa-miR-6760-3p, hsa-miR-196a-3p, hsa-miR-1-3p, hsa-miR-125a-5p, hsa-miR-7106-5p, hsa-miR-766-5p, hsa-miR-3689b-5p, hsa-miR-3115, hsa-miR-6765-5p, hsa-miR-1184, hsa-miR-101-3p, hsa-miR-3650, hsa-miR-4265, hsa-miR-516a-3p,
hsa-miR-4270, hsa-miR-302e, hsa-miR-3145-3p, hsa-let-7a-3p, hsa-miR-4477b, hsa-miR-7114-3p, hsa-miR-5195-5p, hsa-miR-222-3p, hsa-miR-3191-3p, hsa-miR-1260a, hsa-miR-3122, hsa-miR-1264, hsa-miR-6762-3p, hsa-miR-4319, hsa-miR-1-5p, hsa-miR-4256, hsa-miR-653-5p, hsa-miR-4273, hsa-miR-425-3p, hsa-miR-4458, hsa-miR-135b-5p, hsa-miR-5188, hsa-miR-3689a-3p, hsa-miR-148b-3p, hsa-miR-4645-5p,
hsa-miR-548av-3p, hsa-miR-518d-3p, hsa-miR-410-5p, hsa-miR-604, hsa-miR-4797-5p, hsa-miR-520a-5p, hsa-miR-4659a-3p, hsa-miR-580-5p, hsa-miR-4468, hsa-miR-4498, hsa-miR-200a-3p, hsa-miR-6867-3p, hsa-miR-4428, hsa-miR-3153, hsa-miR-151a-5p, hsa-miR-5682, hsa-miR-1268b, hsa-miR-6821-3p, hsa-miR-7112-3p, hsa-miR-514b-3p, hsa-miR-3529-5p, hsa-miR-377-3p, hsa-miR-3606-3p, hsa-miR-892a, hsa-miR-1205,
hsa-miR-1178-3p, hsa-miR-5579-3p, hsa-miR-4300, hsa-miR-3185, hsa-miR-2117, hsa-miR-31-5p, hsa-miR-7109-3p, hsa-miR-499a-3p, hsa-miR-1183, hsa-miR-4500, hsa-miR-107, hsa-miR-6718-5p, hsa-miR-4514, hsa-miR-494-5p, hsa-miR-6831-5p, hsa-miR-497-5p, hsa-miR-762, hsa-miR-6859-5p, hsa-miR-5692a, hsa-miR-382-3p, hsa-miR-7106-3p, hsa-miR-4683, hsa-miR-363-5p, hsa-miR-6787-5p, hsa-miR-4471,
hsa-miR-29b-3p, hsa-miR-1297, hsa-miR-194-5p, hsa-miR-197-3p, hsa-miR-3907, hsa-miR-451b, hsa-miR-602, hsa-miR-891a-3p, hsa-miR-924, hsa-miR-297, hsa-miR-8076, hsa-miR-6769b-5p, hsa-miR-574-5p, hsa-miR-6730-5p, hsa-miR-4794, hsa-miR-3671, hsa-miR-628-5p, hsa-miR-8083, hsa-miR-363-3p, hsa-miR-653-3p, hsa-miR-7151-3p, hsa-miR-4766-5p, hsa-miR-6814-5p, hsa-miR-6778-3p, hsa-miR-320a-3p,
hsa-miR-4685-3p, hsa-miR-6130, hsa-miR-379-5p, hsa-miR-944, hsa-miR-1255b-2-3p, hsa-miR-4439, hsa-miR-141-5p, hsa-miR-4643, hsa-miR-1271-3p, hsa-miR-4736, hsa-miR-3612, hsa-miR-1253, hsa-miR-452-3p, hsa-miR-302c-5p, hsa-miR-4294, hsa-miR-6838-3p, hsa-miR-628-3p, hsa-miR-5094, hsa-miR-6878-5p, hsa-miR-6808-5p, hsa-miR-6751-3p, hsa-miR-7975, hsa-miR-577, hsa-miR-548s, hsa-miR-4491,
hsa-miR-4692, hsa-miR-759, hsa-miR-6513-5p, hsa-miR-30a-3p, hsa-miR-300, hsa-miR-4699-5p, hsa-miR-548e-3p, hsa-miR-501-3p, hsa-miR-370-3p, hsa-miR-4664-5p, hsa-miR-6890-5p, hsa-miR-221-3p, hsa-miR-6788-5p, hsa-miR-548aj-3p, hsa-miR-432-3p, hsa-miR-6774-5p, hsa-miR-548ad-5p, hsa-miR-4743-3p, hsa-miR-4725-3p, hsa-miR-6835-3p, hsa-miR-409-3p, hsa-miR-3130-5p, hsa-miR-3910, hsa-miR-6844, hsa-miR-3920,
hsa-miR-4772-5p, hsa-miR-367-5p, hsa-miR-3652, hsa-let-7b-3p, hsa-miR-1301-5p, hsa-miR-181b-2-3p, hsa-miR-3713, hsa-miR-6826-3p, hsa-miR-552-3p, hsa-miR-4533, hsa-miR-6880-5p, hsa-miR-527, hsa-miR-4793-5p, hsa-miR-6722-3p, hsa-miR-4772-3p, hsa-miR-4309, hsa-miR-4286, hsa-miR-4798-3p, hsa-miR-4487, hsa-miR-204-3p, hsa-miR-514a-5p, hsa-miR-4295, hsa-miR-6793-5p, hsa-miR-302c-3p, hsa-miR-4680-5p,
hsa-miR-4329, hsa-miR-27a-5p, hsa-miR-877-5p, hsa-miR-4697-3p, hsa-miR-7108-5p, hsa-miR-6797-3p, hsa-miR-4423-3p, hsa-miR-4667-3p, hsa-miR-149-5p, hsa-miR-138-2-3p, hsa-miR-6080, hsa-miR-371b-5p, hsa-miR-627-3p, hsa-miR-6876-5p, hsa-miR-6852-5p, hsa-miR-221-5p, hsa-miR-302b-3p, hsa-miR-557, hsa-miR-7704, hsa-miR-4732-5p, hsa-miR-3199, hsa-miR-4524a-5p, hsa-miR-3194-3p, hsa-miR-571, hsa-miR-3195,
hsa-miR-541-5p, hsa-miR-3927-3p, hsa-miR-4311, hsa-miR-4474-3p, hsa-miR-455-5p, hsa-miR-4793-3p, hsa-miR-4515, hsa-miR-6891-5p, hsa-miR-6827-3p, hsa-miR-4276, hsa-miR-4709-3p, hsa-miR-1197, hsa-miR-5702, hsa-miR-5196-3p, hsa-miR-5009-5p, hsa-miR-6886-3p, hsa-miR-4722-3p, hsa-miR-4761-3p, hsa-miR-4662a-5p, hsa-miR-3617-5p, hsa-miR-4647, hsa-miR-7703, hsa-miR-6733-5p, hsa-miR-340-5p, hsa-miR-331-3p,
hsa-miR-4423-5p, hsa-miR-4520-3p, hsa-miR-6737-3p, hsa-miR-564, hsa-miR-548ac, hsa-miR-4747-3p, hsa-miR-128-2-5p, hsa-miR-4717-5p, hsa-miR-5706, hsa-miR-298, hsa-miR-4475, hsa-miR-219b-3p, hsa-miR-335-3p, hsa-miR-3916, hsa-miR-216b-3p, hsa-miR-98-5p, hsa-miR-6734-5p, hsa-miR-6757-3p, hsa-miR-3163, hsa-miR-1305, hsa-miR-1286, hsa-miR-5591-5p, hsa-miR-7162-5p, hsa-miR-3180, hsa-miR-2116-3p,
hsa-miR-2052, hsa-miR-6849-5p, hsa-miR-6081, hsa-miR-4323, hsa-miR-3928-5p, hsa-miR-188-3p, hsa-miR-5689, hsa-miR-518b, hsa-miR-4704-3p, hsa-miR-6827-5p, hsa-miR-663a, hsa-miR-8084, hsa-miR-93-5p, hsa-miR-581, hsa-miR-331-5p, hsa-miR-6873-5p, hsa-miR-7844-5p, hsa-miR-4441, hsa-miR-3175, hsa-miR-134-3p, hsa-miR-153-5p, hsa-miR-6784-3p, hsa-miR-1914-3p, hsa-miR-6890-3p, hsa-miR-1289,
hsa-miR-4662a-3p, hsa-miR-3609, hsa-miR-8079, hsa-miR-3064-3p, hsa-miR-129-1-3p, hsa-miR-5700, hsa-miR-3615, hsa-miR-518a-3p, hsa-miR-6885-5p, hsa-miR-548d-5p, hsa-miR-323b-3p, hsa-miR-515-3p, hsa-miR-2110, hsa-miR-4690-3p, hsa-miR-6860, hsa-miR-548ag, hsa-miR-4535, hsa-miR-3679-3p, hsa-miR-8059, hsa-miR-1270, hsa-miR-6773-5p, hsa-miR-34a-3p, hsa-miR-365b-3p, hsa-miR-4684-5p, hsa-miR-6128,
hsa-miR-30b-3p, hsa-miR-5687, hsa-let-7f-1-3p, hsa-miR-549a-3p, hsa-miR-4430, hsa-miR-4720-5p, hsa-miR-142-5p, hsa-miR-4274, hsa-miR-124-3p, hsa-miR-1224-3p, hsa-miR-378j, hsa-miR-6794-5p, hsa-let-7a-5p, hsa-miR-29a-3p, hsa-miR-3672, hsa-miR-619-3p, hsa-miR-520h, hsa-miR-3182, hsa-miR-15a-3p, hsa-miR-144-3p, hsa-miR-1180-5p, hsa-miR-634, hsa-miR-4733-3p, hsa-miR-103a-2-5p, hsa-miR-548i,
hsa-miR-4436b-5p, hsa-miR-3161, hsa-miR-4731-5p, hsa-miR-6783-5p, hsa-miR-181b-3p, hsa-miR-6722-5p, hsa-miR-3927-5p, hsa-miR-3124-3p, hsa-miR-8080, hsa-miR-4448, hsa-miR-4314, hsa-miR-550a-5p, hsa-miR-4482-5p, hsa-miR-514b-5p, hsa-miR-7108-3p, hsa-miR-4254, hsa-miR-4667-5p, hsa-miR-4660, hsa-miR-200b-3p, hsa-miR-4748, hsa-miR-511-3p, hsa-miR-5688, hsa-miR-3156-5p, hsa-miR-6887-3p, hsa-miR-381-3p,
hsa-miR-938, hsa-miR-4289, hsa-miR-7155-3p, hsa-miR-15a-5p, hsa-miR-30c-2-3p, hsa-miR-610, hsa-miR-4787-3p, hsa-miR-4434, hsa-miR-4640-3p, hsa-miR-6880-3p, hsa-miR-1295b-5p, hsa-miR-3940-3p, hsa-let-7i-5p, hsa-miR-323b-5p, hsa-miR-617, hsa-miR-548bb-3p, hsa-miR-6830-3p, hsa-miR-142-3p, hsa-miR-1292-5p, hsa-miR-625-5p, hsa-miR-493-3p, hsa-miR-4708-3p, hsa-miR-6761-3p, hsa-miR-487a-5p, hsa-miR-4454,
hsa-miR-152-3p, hsa-miR-5582-5p, hsa-miR-340-3p, hsa-miR-4499, hsa-miR-7156-5p, hsa-miR-328-3p, hsa-miR-3155a, hsa-miR-130a-3p, hsa-miR-1226-5p, hsa-miR-6779-5p, hsa-miR-222-5p, hsa-miR-1306-5p, hsa-miR-6742-3p, hsa-miR-373-3p, hsa-miR-635, hsa-miR-27a-3p, hsa-miR-548aq-5p, hsa-miR-4802-3p, hsa-miR-548g-5p, hsa-miR-1245b-3p, hsa-miR-383-3p, hsa-miR-3913-3p, hsa-miR-377-5p, hsa-miR-6507-3p, hsa-miR-6849-3p,
hsa-miR-362-5p, hsa-miR-559, hsa-miR-324-3p, hsa-miR-202-5p, hsa-miR-6867-5p, hsa-miR-135a-3p, hsa-miR-4637, hsa-miR-4694-3p, hsa-miR-5010-3p, hsa-miR-6772-3p, hsa-miR-8485, hsa-miR-619-5p, hsa-miR-4707-5p, hsa-miR-191-5p, hsa-miR-1202, hsa-miR-3686, hsa-miR-3178, hsa-miR-6806-3p, hsa-miR-16-1-3p, hsa-miR-4662b, hsa-miR-658, hsa-miR-499b-3p, hsa-miR-599, hsa-miR-195-3p, hsa-miR-545-3p,
hsa-miR-4768-5p, hsa-miR-5585-3p, hsa-miR-4438, hsa-miR-4678, hsa-miR-6079, hsa-miR-3660, hsa-miR-548w, hsa-miR-1237-3p, hsa-miR-4745-5p, hsa-miR-4708-5p, hsa-miR-374c-5p, hsa-miR-4322, hsa-miR-34c-5p, hsa-miR-450b-3p, hsa-miR-548ah-5p, hsa-miR-6859-3p, hsa-miR-4666a-5p, hsa-miR-4803, hsa-miR-4738-3p, hsa-miR-338-5p, hsa-miR-6839-5p, hsa-miR-4470, hsa-miR-6846-5p, hsa-miR-22-3p, hsa-miR-4275,
hsa-miR-1298-5p, hsa-miR-3936, hsa-miR-6736-3p, hsa-miR-4802-5p, hsa-miR-6131, hsa-miR-3944-5p, hsa-miR-6076, hsa-miR-3155b, hsa-miR-26a-1-3p, hsa-miR-5187-3p, hsa-miR-4676-5p, hsa-miR-423-3p, hsa-miR-450b-5p, hsa-miR-3202, hsa-miR-508-5p, hsa-miR-4310, hsa-miR-4764-5p, hsa-miR-4776-3p, hsa-miR-3192-3p, hsa-miR-4703-5p, hsa-miR-8075, hsa-miR-548an, hsa-miR-320b, hsa-miR-4999-5p, hsa-miR-3663-5p,
hsa-miR-3135a, hsa-miR-548ao-5p, hsa-miR-4646-5p, hsa-miR-3137, hsa-miR-518a-5p, hsa-miR-4797-3p, hsa-miR-5189-5p, hsa-miR-5003-3p, hsa-miR-504-5p, hsa-miR-6883-5p, hsa-miR-20b-5p, hsa-miR-6751-5p, hsa-miR-603, hsa-miR-506-5p, hsa-miR-6508-5p, hsa-miR-2114-3p, hsa-miR-223-3p, hsa-miR-1912-3p, hsa-miR-548b-3p, hsa-miR-6797-5p, hsa-miR-4774-5p, hsa-miR-7160-5p, hsa-miR-4713-5p, hsa-miR-1256, hsa-miR-15b-5p,
hsa-miR-223-5p, hsa-miR-1277-5p, hsa-miR-7854-3p, hsa-miR-4490, hsa-miR-23c, hsa-miR-5008-3p, hsa-miR-5681b, hsa-miR-4642, hsa-miR-544a, hsa-miR-6785-5p, hsa-miR-30b-5p, hsa-miR-383-5p, hsa-miR-3152-3p, hsa-miR-5739, hsa-miR-30d-3p, hsa-miR-193a-5p, hsa-miR-95-5p, hsa-miR-3160-5p, hsa-miR-4433b-3p, hsa-miR-3680-3p, hsa-miR-6734-3p, hsa-miR-4740-3p, hsa-miR-3925-5p, hsa-miR-548au-3p, hsa-miR-302a-3p

microRNA set: ubiquitin protein ligase activity (GO:0061630)
